GO term: voltage-gated sodium channel activity involved in SA node cell action potential
Species: Macaca mulatta
Database: Gene Ontology annotations
Description: Enables the transmembrane transfer of a sodium ion by a voltage-gated channel through the plasma membrane of an SA node cardiac muscle cell contributing to the depolarization phase of an action potential. A voltage-gated channel is a channel whose open state is dependent on the voltage across the membrane in which it is embedded.
Identifier: GO:0086063
Synonyms: voltage-gated sodium channel activity involved in SA node cardiac muscle cell action potential; voltage-gated sodium channel activity involved in SAN cardiac muscle cell action potential; voltage-gated sodium channel activity involved in sinoatrial node cardiac muscle cell action potential
Parent terms: is a voltage-gated sodium channel activity involved in cardiac muscle cell action potential
Aspect: molecular function
Evidence codes: IEA electronic annotation

Genes annotated directly (1):
- SCN5A (sodium voltage-gated channel alpha subunit 5): enables, IEA
